Organism: Sus scrofa
Source: Gene Ontology annotations
Aspect: biological process
Evidence codes: IEA electronic annotation

Genes annotated directly: involved in, IEA (5):
- GNAQ (G protein subunit alpha q)
- PTGER1
- PTGER4
- SCN11A (sodium voltage-gated channel alpha subunit 11)
- TGFBR3 (transforming growth factor beta receptor 3)

Further genes annotated to more specific terms (5):
- ADCY6 (adenylate cyclase 6)
- SFRP1 (secreted frizzled related protein 1)
- PTGER2
- CCL19 (C-C motif chemokine ligand 19)
- AKAP8 (A-kinase anchoring protein 8)

GO term: response to prostaglandin E
Any process that results in a change in state or activity of a cell or an organism (in terms of movement, secretion, enzyme production, gene expression, etc.) as a result of a prostagladin E stimulus.
Identifier: GO:0034695
Synonyms: response to prostaglandin E stimulus
Parent terms: is a response to prostaglandin; is a response to alcohol; is a response to ketone
Child terms with annotated genes: cellular response to prostaglandin E stimulus (6)
